Tityus fasciolatus: curated Gene Ontology annotations
Source: UniProt-GOA
Evidence codes: EXP inferred from experiment; IDA direct assay

extracellular region (cellular component, GO:0005576)
- P0DQH5 (Beta-toxin Tf1a): located in, EXP PMID:30131471
- C0HJM9 (Toxin Tf2): located in, IDA PMID:26083731
- P83435 (Alpha-toxin Tf4): located in, EXP PMID:12782073

venom-mediated inhibition of voltage-gated sodium channel activity (biological process, GO:0044493)
- C0HJM9: involved in, IDA PMID:26083731
